Organism: Homo sapiens
Source: miEAA, miRPathDB Reactome mature

microRNAs (40):
hsa-let-7a-5p hsa-let-7g-5p hsa-miR-1178-3p hsa-miR-1268a hsa-miR-1268b hsa-miR-139-5p hsa-miR-143-3p hsa-miR-146a-5p hsa-miR-193a-3p hsa-miR-200b-3p hsa-miR-200c-3p hsa-miR-203a-3p hsa-miR-214-3p hsa-miR-216b-5p hsa-miR-224-5p hsa-miR-27a-3p hsa-miR-27b-3p hsa-miR-34a-5p hsa-miR-365a-3p hsa-miR-425-3p hsa-miR-429 hsa-miR-433-3p hsa-miR-450a-2-3p hsa-miR-451a hsa-miR-4632-3p
hsa-miR-4643 hsa-miR-4703-3p hsa-miR-499a-5p hsa-miR-5089-3p hsa-miR-543 hsa-miR-550a-3p hsa-miR-585-3p hsa-miR-663a hsa-miR-668-3p hsa-miR-6846-3p hsa-miR-6853-5p hsa-miR-8080 hsa-miR-892b hsa-miR-9-3p hsa-miR-96-3p

microRNA set: FCERI mediated MAPK activation
